Trisomy 11 mosaicism
Homo sapiens, Enrichr library Rare Diseases AutoRIF Gene Lists

Set type: genes associated with a disease
Resource: https://amp.pharm.mssm.edu/geneshot/

Genes (40):
- AFP (alpha fetoprotein)
- AQP11 (aquaporin 11)
- AQP4 (aquaporin 4)
- ATM (ATM serine/threonine kinase)
- CCND1 (cyclin D1)
- CCS (copper chaperone for superoxide dismutase)
- CD19 (CD19 molecule)
- CD38 (CD38 molecule)
- CD5 (CD5 molecule)
- CHL1 (cell adhesion molecule L1 like)
- CIT (citron rho-interacting serine/threonine kinase)
- CLN5 (CLN5 lysosomal BMP synthase)
- CNTN4 (contactin 4)
- CPM (carboxypeptidase M)
- CRBN (cereblon)
- DCX (doublecortin)
- EWSR1 (EWS RNA binding protein 1)
- FGR (FGR proto-oncogene, Src family tyrosine kinase)
- FOXL2 (forkhead box L2)
- GATA5 (GATA binding protein 5)
- GFAP (glial fibrillary acidic protein)
- ITPR1 (inositol 1,4,5-trisphosphate receptor type 1)
- JUNB (JunB proto-oncogene, AP-1 transcription factor subunit)
- KCNQ1 (potassium voltage-gated channel subfamily Q member 1)
- LRRN1 (leucine rich repeat neuronal 1)
- MCC (MCC regulator of Wnt signaling pathway)
- MEST (mesoderm specific transcript)
- MOS (MOS proto-oncogene, serine/threonine kinase)
- PAFAH1B1 (platelet activating factor acetylhydrolase 1b regulatory subunit 1)
- PGD (phosphogluconate dehydrogenase)
- POLE (DNA polymerase epsilon, catalytic subunit)
- PTER (phosphotriesterase related)
- PTPN11 (protein tyrosine phosphatase non-receptor type 11)
- RERE (arginine-glutamic acid dipeptide repeats)
- SLCO4A1 (solute carrier organic anion transporter family member 4A1)
- SNRPN (small nuclear ribonucleoprotein polypeptide N)
- SRY (sex determining region Y)
- SSB (small RNA binding exonuclease protection factor La)
- TP53 (tumor protein p53)
- UBC (ubiquitin C)
